# regulation of circadian sleep/wake cycle, non-REM sleep

Organism: Mus musculus
Source: Gene Ontology annotations
Aspect: biological process
Evidence codes: IEA electronic annotation; IMP mutant phenotype; ISO sequence orthology

Any process that modulates the frequency, rate or extent of non-rapid eye movement sleep.

Genes annotated directly (6):
- Chrnb2 (cholinergic receptor nicotinic beta 2 subunit): acts upstream of or within, IMP PMID:15215293
- Il6 (interleukin 6): involved in, ISO
- Grin2b (glutamate receptor, ionotropic, NMDA2B (epsilon 2)): involved in, ISO
- Cartpt (CART prepropeptide): involved in, ISO; IEA
- Kcna2 (potassium voltage-gated channel, shaker-related subfamily, member 2): involved in, IMP PMID:17925011
- Parp1 (poly (ADP-ribose) polymerase family, member 1): involved in, IMP PMID:34798058

Further genes annotated to more specific terms (12):
Ptger4, Ptger2, Ghrh, Ptger3, Casp1, Ada, Adora1, Alb, Ptger1, Mtnr1b, Ghrhr, Ghrl

Identifier: GO:0045188
Synonyms: regulation of non-REM sleep
Parent terms: is a regulation of circadian sleep/wake cycle, sleep
Regulates: regulates circadian sleep/wake cycle, non-REM sleep
Child terms with annotated genes: negative regulation of circadian sleep/wake cycle, non-REM sleep (3); positive regulation of circadian sleep/wake cycle, non-REM sleep (9)
